Set: Human betaherpesvirus 5 membrane protein UL6 (gene: UL6)
Species: Homo sapiens
Database: Enrichr library Virus-Host PPI P-HIPSTer 2020
Set type: human proteins that interact, or are predicted to interact, with a virus or viral protein
Resource: http://phipster.org/

Genes (152):
PSMD4, BTNL10P, CEACAM4, CD83, CEACAM19, HLA-H, PDGFRL, CEACAM16, CD300LG, HLA-C, IGF1R, VSTM5, ARHGEF4, PSG2, VSIG1, SIRPG, HLA-DMA, TMIGD1, TREM2, FCAMR, ROS1, TRB, KALRN, KAZALD1, MXRA8,
CDK2, CEACAM18, FLNC, STAT1, LILRB2, IGSF11, STAT3, IGSF3, CD200R1, IZUMO1, HLA-B, YWHAB, CD4, HLA-DRB3, VSIG4, MSN, VSTM2L, TMIGD2, JAM2, VSTM2B, VSIG10, KIR3DL2, NECTIN4, SQSTM1, YWHAQ,
CD300A, ILDR1, GRB2, JAM3, UNC5C, RAD23B, YWHAZ, Q6P2N6, FCMR, EZR, FLT4, LILRB1, TARM1, YWHAH, BTN3A1, EGFR, MPZL3, SCN4B, KIR3DS1, ARRB2, CD226, CD200R1L, NCR2, IGSF8, ATM,
ALPK2, MOG, LY6G6F, CEACAM21, HLA-G, ITGA4, TRGV3, VEGFA, MPZL1, SIGLEC6, ITGB1, CTLA4, CD274, LYZ, HEPACAM, MPZ, PSG11, CD300C, SIRPB1, HHLA2, TTN, YWHAE, VSIG2, SUMO2, BTN3A2,
FLNA, SUMO1, NCR1, ADRB2, VCAM1, MYBPHL, TIMD4, KIR2DS2, SRC, LRRC24, FN1, LILRB5, CADM4, CEACAM1, ESAM, TRBC2, ROR2, MPZL2, TRA, CD300LD, UBC, TREML4, ICOSLG, TREML2, BAG3,
CD8A, SCN2B, SIRPB2, ICOS, LILRB4, PTPRB, HLA-A, CRTAM, YWHAG, GPA33, AXL, SIGLEC15, SIRPD, VSTM4, BRCA1, TRBV12-3, B2M, DSCAML1, CSNK2A1, HLA-DPA1, FLNB, ALPK3, CD300E, CLMP, UBD,
SFN, FLT1
